microRNA set: Limd2
Species: Mus musculus
Database: miEAA, miRTarBase mature

microRNAs (4):
mmu-miR-709, mmu-miR-3470a, mmu-miR-298-5p, mmu-miR-671-5p
